Disease: hereditary systemic amyloidosis 1
Species: Homo sapiens
Database: Alliance of Genome Resources disease annotations
Description: An amyloidosis that is characterized by a loss of sensation in the extremities, cardiomyopathy, nephropathy, vitreous opacities, and CNS amyloidosis resulting from abnormal deposits of amyloid protein in the body's organs and tissues and has material basis in autosomal dominant inheritance of mutations in the TTR gene.
Identifier: DOID:0050638
Synonyms: amyloidogenic transthyretin amyloidosis; ATTR amyloidosis; ATTRm amyloidosis; Corino de Andrade's disease; familial transthyretin amyloidosis; familial transthyretin cardiac amyloidosis
Parent terms: is a autosomal dominant disease; is a heart disease; is a Familial Amyloid Polyneuropathies
Evidence codes: IAGP association of genotype and phenotype; IEA electronic annotation

Associated genes (1):
- TTR (transthyretin): implicated via orthology, IEA based on Ttr (Mmu) | implicated, IAGP
